# PD187407

Organism: Homo sapiens
Source: Probes & Drugs

Targets (11):
- HDAC1 (histone deacetylase 1): cellular pActivity 7.17
- HDAC10 (histone deacetylase 10): cellular pActivity 7.17
- HDAC11 (histone deacetylase 11): cellular pActivity 7.17
- HDAC2 (histone deacetylase 2): cellular pActivity 7.17
- HDAC3 (histone deacetylase 3): cellular pActivity 7.17
- HDAC4 (histone deacetylase 4): cellular pActivity 7.17
- HDAC5 (histone deacetylase 5): cellular pActivity 7.17
- HDAC6 (histone deacetylase 6): cellular pActivity 7.17
- HDAC7 (histone deacetylase 7): cellular pActivity 7.17
- HDAC8 (histone deacetylase 8): cellular pActivity 7.17
- HDAC9 (histone deacetylase 9): cellular pActivity 7.17
